Organism: Caenorhabditis elegans
Source: WormEnrichr library GO Biological Process 2018
Set type: genes annotated to a Gene Ontology biological process

Genes (21):
bre-5, cgt-3, daf-4, dbl-1, lin-12, lon-1, lon-2, mls-2, oma-1, sel-7, sma-10, sma-2, sma-3, sma-4, sma-9, sup-17, tsp-12, tsp-14, tsp-21, unc-40, wrm-1

Gene set: regulation of mesodermal cell differentiation (GO:1905770)
